Organism: Macaca mulatta
Source: Gene Ontology annotations
Aspect: molecular function
Evidence codes: IEA electronic annotation

Genes annotated directly (1):
- HCN4 (hyperpolarization activated cyclic nucleotide gated potassium channel 4): enables, IEA

GO term: voltage-gated potassium channel activity involved in SA node cell action potential depolarization
Enables the transmembrane transfer of a potassium ion by a voltage-gated channel through the plasma membrane of an SA node cardiac muscle cell contributing to the depolarization phase of an action potential. A voltage-gated channel is a channel whose open state is dependent on the voltage across the membrane in which it is embedded.
Identifier: GO:0086041
Synonyms: voltage-gated potassium channel activity involved in SAN cell action potential depolarization; voltage-gated potassium channel activity involved in sinoatrial node cell action potential depolarization
Parent terms: is a voltage-gated potassium channel activity
